Organism: Mus musculus
Source: miEAA, miRTarBase mature

microRNAs (1):
mmu-miR-223-3p

microRNA set: Prdx6
